GO term: background adaptation
Species: Mus musculus
Database: Gene Ontology annotations
Description: Any process in which an organism changes its pigmentation (lightening in response to a brighter environment or darkening in response to a dimmer environment) in response to a change in light intensity.
Identifier: GO:0120302
Parent terms: is a response to light intensity; is a regulation of pigmentation
Aspect: biological process
Evidence codes: IEA electronic annotation; IMP mutant phenotype

Genes annotated directly (2):
- Gnat1 (G protein subunit alpha transducin 1): acts upstream of or within, IMP PMID:24373883 | involved in, IEA
- Gnat2 (G protein subunit alpha transducin 2): acts upstream of or within, IMP PMID:24373883 | involved in, IEA
